Transferrin endocytosis and recycling
Homo sapiens, miEAA, miRPathDB Reactome mature

microRNAs (8):
hsa-miR-130a-3p, hsa-miR-301a-3p, hsa-miR-301b-3p, hsa-miR-3666, hsa-miR-4295, hsa-miR-454-3p, hsa-miR-6822-3p, hsa-miR-92a-1-5p
